Organism: Homo sapiens
Source: Harmonizome dataset WikiPathways Pathways 2024
Set type: pathway
Association: protein-pathway associations from curated pathways
Measurement: association by literature curation

Genes (10):
UBE2N SQSTM1 TRAF6 TIFA AJUBA PRKCZ UBE2V1 NFKB1 IL1A IRAK1

Gene list: Interleukin 1 induced activation of NF kB
Link: https://www.wikipathways.org/pathways/WP3656.html
